Disease: Basel-Vanagaite-Smirin-Yosef syndrome
Species: Homo sapiens
Database: Rat Genome Database disease ontology annotations
Description: An autosomal recessive multiple congenital anomaly disorder characterized by severely delayed psychomotor development resulting in mental retardation, as well as variable eye, brain, cardiac, and palatal abnormalities. (OMIM)
Identifier: DOID:9005442
Synonyms: BVSYS; congenital cataract-microcephaly-nevus flammeus simplex-severe intellectual disability syndrome
Parent terms: is a intellectual disability; is a microcephaly; is a syndrome; is a Crouzon syndrome; is a cleft palate; is a Eye Abnormalities; is a Psychomotor Disorders
Evidence codes: IAGP association of genotype and phenotype

Genes annotated directly (1):
- MED25 (mediator complex subunit 25): IAGP from ClinVar; IAGP from OMIM; IAGP from ClinVar PMID:25527630; 3 more
